# LINC01239

Organism: Homo sapiens
Source: Enrichr library lncHUB lncRNA Co-Expression
Set type: genes whose expression correlates most with the named gene across public RNA-seq samples
Resource: https://amp.pharm.mssm.edu/lnchub/

Genes (100):
B4GALT6, MOK, GNG12, SH3KBP1, AP1S2, STK10, BTN2A2, TRIM51G, POLR3G, SOX5, SRGAP2, SPRY4, SHC4, ST3GAL6, SPRY2, POLR1B, CDH19, ITGA10, IFI16, DMRTA1, PLOD3, SOX10, EHBP1, CNIH3, S100B,
LOXL4, SLC6A15, BLOC1S5-TXNDC5, INPP5F, ETV5, EXTL1, ITIH6, GAS2L3, ERBB3, MAGEC1, TBC1D4, CCDC50, ITIH5, FOXD3, BMP8B, SRGAP2C, CYTH3, SH3TC2, LAMA4, MAGEC2, COL19A1, SLC24A5, SRPX, FMN1, CHL1,
SERPINE2, MIA, PPFIBP1, OPN1SW, TRIB2, ALDH1A3, MIA-RAB4B, PCMTD2, C8orf48, BFSP1, HMCN1, MAGEA2B, MIMS1, MRGPRX3, MOSPD2, YTHDF2, MOSMO, MCAM, B3GALT1, IL13RA2, MAGEA2, PYROXD2, ANGPTL7, RHOQ, NFATC2,
ITGB3, TXNDC5, EXOSC10, CSAG1, LOXL3, HPS5, CSPG4, PIGF, SLC20A1, ANKS1A, ZC3H13, KIRREL1, CALU, NELL1, SDCBP, ZNF106, TRIM51, MAGEA12, TBC1D7, FARP2, ANO4, TRAF1, SNED1, SDC3, TNFRSF19
